# host

Organism: Homo sapiens
Source: Harmonizome dataset COMPARTMENTS Text-mining Protein Localization Evidence Scores
Set type: cellular component
Association: protein-cellular component associations from automated text-mining of biomedical literature
Measurement: association by text-mining

Any organism in which another organism, especially a parasite or symbiont, spends part or all of its life cycle and from which it obtains nourishment and/or protection. (Gene Ontology, GO_0018995)

Genes (71):
- RTP1 (receptor transporter protein 1)
- RTCA (RNA 3'-terminal phosphate cyclase)
- ADSL (adenylosuccinate lyase)
- MICAL2 (microtubule associated monooxygenase, calponin and LIM domain containing 2)
- IFI35 (interferon induced protein 35)
- IDI1 (isopentenyl-diphosphate delta isomerase 1)
- SPTLC1 (serine palmitoyltransferase long chain base subunit 1)
- CFHR1 (complement factor H related 1)
- SPTLC2 (serine palmitoyltransferase long chain base subunit 2)
- SLC51A (solute carrier family 51 member A)
- PTBP2 (polypyrimidine tract binding protein 2)
- FNDC3A (fibronectin type III domain containing 3A)
- SPA17 (sperm autoantigenic protein 17)
- HSH2D (hematopoietic SH2 domain containing)
- MUC3A (mucin 3A, cell surface associated)
- DHCR7 (7-dehydrocholesterol reductase)
- LTA4H (leukotriene A4 hydrolase)
- ETV3 (ETS variant transcription factor 3)
- CARD9 (caspase recruitment domain family member 9)
- NDUFA5 (NADH:ubiquinone oxidoreductase subunit A5)
- NID2 (nidogen 2)
- SDHAF2 (succinate dehydrogenase complex assembly factor 2)
- PEMT (phosphatidylethanolamine N-methyltransferase)
- RPS7 (ribosomal protein S7)
- AKR1A1 (aldo-keto reductase family 1 member A1)
- AASDHPPT (aminoadipate-semialdehyde dehydrogenase-phosphopantetheinyl transferase)
- SCAI (suppressor of cancer cell invasion)
- HCFC1 (host cell factor C1)
- MSRA (methionine sulfoxide reductase A)
- THOP1 (thimet oligopeptidase 1)
- CAMKK2 (calcium/calmodulin dependent protein kinase kinase 2)
- LDHAL6A (lactate dehydrogenase A like 6A)
- SERPINB8 (serpin family B member 8)
- SLC16A4 (solute carrier family 16 member 4)
- TMBIM6 (transmembrane BAX inhibitor motif containing 6)
- SUMF2 (sulfatase modifying factor 2)
- GYPA (glycophorin A (MNS blood group))
- FDXR (ferredoxin reductase)
- HAND1 (heart and neural crest derivatives expressed 1)
- SLC16A3 (solute carrier family 16 member 3)
- FAM20C (FAM20C golgi associated secretory pathway kinase)
- EPHX2 (epoxide hydrolase 2)
- FDFT1 (farnesyl-diphosphate farnesyltransferase 1)
- WARS1 (tryptophanyl-tRNA synthetase 1)
- SDHC (succinate dehydrogenase complex subunit C)
- EPHX1 (epoxide hydrolase 1)
- BPI (bactericidal permeability increasing protein)
- SDHD (succinate dehydrogenase complex subunit D)
- TBX1 (T-box transcription factor 1)
- PHB2 (prohibitin 2)
- MEFV (MEFV innate immunity regulator, pyrin)
- LDHB (lactate dehydrogenase B)
- CFH (complement factor H)
- SELENOS (selenoprotein S)
- BST2 (bone marrow stromal cell antigen 2)
- ST8SIA2 (ST8 alpha-N-acetyl-neuraminide alpha-2,8-sialyltransferase 2)
- CD209 (CD209 molecule)
- SRI (sorcin)
- PTBP1 (polypyrimidine tract binding protein 1)
- LDHA (lactate dehydrogenase A)
- TXN (thioredoxin)
- MUC2 (mucin 2, oligomeric mucus/gel-forming)
- SEBOX (SEBOX homeobox)
- SPG7 (SPG7 matrix AAA peptidase subunit, paraplegin)
- YME1L1 (YME1 like 1 ATPase)
- PC (pyruvate carboxylase)
- RAB1A (RAB1A, member RAS oncogene family)
- IFNB1 (interferon beta 1)
- MARS1 (methionyl-tRNA synthetase 1)
- EDNRA (endothelin receptor type A)
- PRDX5 (peroxiredoxin 5)
